# PMC10260011-elife-82543-supp1.xlsx-C3 DEGs PIK3CA-Unnamed 0 PIK3CA

Organism: Homo sapiens
Source: Enrichr library Rummagene kinases
Set type: gene sets mined from supplementary tables of open-access papers
Resource: https://rummagene.com/

Genes (239):
TCF15, KAZN, CASP1, AKR1C3, LAMA5, GIMAP7, RASGRF2, SHISA2, NRXN3, PRSS3, SERPIND1, BEX2, DDIT4, ANGPT2, PALD1, HLA-DRB5, CITED2, IGFBP5, PIM3, DACH1, INPP4B, ATOH8, CAV1, ATP8B3, MAP1A,
PLAT, MT2A, INSIG1, MAL2, SERTAD4, BAIAP2L1, VCAM1, MEI1, CCN1, DCAF12L1, LPXN, NDRG1, PTHLH, LIPG, BEX1, MGARP, HPSE, PRSS3P2, THBS1, SLC25A30, CCNE2, SEMA3F, NUPR1, USP53, CD44,
CCL15, BCL2A1, BMP4, GALNT6, ARHGAP45, GPR37, ADCY7, TACSTD2, COL3A1, GABBR2, PDE10A, GFPT2, MEST, BACH1, ADAMTS5, STC1, ANGPTL4, TMEM158, ZNF704, AMOTL2, CCN2, UNC5B, CCNA1, CFAP45, SETBP1,
AK5, GPRIN3, NCOR2, A2M, RTL5, MYRIP, STX1A, PLPP3, TSPAN8, FRMD3, TMEM163, DUSP8, MMP10, PRKG1, ART4, AMPH, N4BP2, MYCN, PLVAP, SPINT2, GIMAP4, ITGB3, LYPD1, CD36, DLL4,
GRAMD1B, HLA-DRB3, CREBRF, PODXL, CD34, GJA5, YPEL2, CSF3, ITGBL1, FILIP1, HSBP1L1, THSD7A, SLC30A3, POU2F2, SPRY1, ARMCX2, EMP3, FZD1, EDN1, ADAMTS18, DCAF12L2, TMEM156, GIPC2, PDK4, SLCO2A1,
TGFBR3, NCKAP5, SDC1, LRRC2, ANK3, SPNS2, ADAMTS4, HES2, ADAMTS1, NALCN, KITLG, AKR1C2, DPYD, KRT15, STMN3, MBP, HMGCS1, MEOX2, TXNIP, PDE9A, KCNAB1, NUAK1, PPP1R9A, APOLD1, PLAU,
NLGN1, FBXO32, TFPI2, PLEK2, EFNB3, TYW1, ANKRD1, MMRN1, IGFBP1, NXPH3, AKR1C4, HSD17B2, PLXNA1, AKR1C1, TLL1, SLC7A7, TUBB2B, HSPA12B, C2CD4A, MT1X, PTCHD4, MCTP1, TNFSF18, ACSM3, DNAJC6,
PIEZO2, VCAN, SEMA3D, THSD4, MPZL2, CDCP1, CCL23, TMEM71, C2CD4B, HAPLN1, GAL, DEPP1, COLEC12, TMEM233, AIF1L, PIK3R3, FABP4, ROR1, SELP, ALS2CL, PTGS2, SLC7A8, CRACR2B, LY6K, VDR,
MICOS13, GALNT12, SLC16A9, ELAPOR2, GIMAP5, GIMAP8, GSDMC, PDE1C, HLA-DRB4, CLU, NTN4, PRSS2, SEMA3A, PLAC8, EPS8, IRS2, CDKN1A, PDGFB, HYAL1, PRSS1, DLL3, ABCA6, PLPP2, TYW1B, B3GALT4,
TENM3, TGFBI, CHAC1, GALNT15, CLDND2, ALDH1A1, CPA3, PAPLN, TSPAN7, HLA-DRB1, ABCA1, TPD52, CBLN2, MATN2

Study: PMC10260011
